Set: st14
Organism: Homo sapiens
Source: Harmonizome dataset GeneRIF Biological Term Annotations
Set type: biological term
Association: gene-biological term associations from literature-supported statements describing functions of genes
Measurement: association by literature curation
suppression of tumorigenicity 14 (colon carcinoma). The protein encoded by this gene is an epithelial-derived, integral membrane serine protease. This protease forms a complex with the Kunitz-type serine protease inhibitor, HAI-1, and is found to be activated by sphingosine 1-phosphate. This protease has been shown to cleave and activate hepatocyte growth factor/scattering factor, and urokinase plasminogen activator, which suggest the function of this protease as an epithelial membrane activator for other proteases and latent growth factors. The expression of this protease has been associated with breast, colon, prostate, and ovarian tumors, which implicates its role in cancer invasion, and metastasis. [provided by RefSeq, Jul 2008] (NCBI Entrez Gene Database, 6768)

Genes (4):
- SATB1 (SATB homeobox 1)
- TSPAN1 (tetraspanin 1)
- ST14 (ST14 transmembrane serine protease matriptase)
- FLG (filaggrin)
